ZFP57
Homo sapiens, Harmonizome dataset JASPAR Predicted Human Transcription Factor Targets 2025

ZFP57 zinc finger protein. The protein encoded by this gene is a zinc finger protein containing a KRAB domain. Studies in mouse suggest that this protein may function as a transcriptional repressor. Mutations in this gene have been associated with transient neonatal diabetes mellitus type 1 (TNDM1).[provided by RefSeq, Sep 2009] (NCBI Entrez Gene Database, 346171)

Link: https://ncbi.nlm.nih.gov/gene/346171
Set type: transcription factor
Association: target gene-transcription factor associations predicted using known transcription factor binding site motifs
Measurement: association by computational motif search

Genes (2500):
TSPY10, POTEM, KRTAP4-3, H4C15, FKBP6, TRIM74, POTEH, GPRIN1, KRTAP4-4, TRIM50, SYCP2, ZNF367, PRDX5, PIK3CB, PPP3CA, EIF4A3, POTEB3, ZIC5, ZIM2, PEG3, BCL11B, NPIPA2, KRTAP2-2, RIMBP3C, IRS4,
KRTAP10-2, FAM217B, SYDE2, SHB, TEX28, TKTL1, LRRC47, TMEM229A, PRKCA, H3C7, KRTAP10-6, USP48, CERS1, CT45A8, SLC52A2, RIMBP3, DPEP3, ADGRB2, SNRNP25, NPPC, LRP8, PPP1R3D, PAH, TMEM243, ULK2,
LOC102724428, MOCOS, GLUL, EPB41L4B, SIX2, POTEF, CORIN, ANKRD17, DACH1, GPR37, KRTAP4-6, DUSP4, KRTAP4-5, NCK1, NBPF10, ZNF638, POTEJ, PRR20E, LMBR1, P2RY8, CIMAP1D, SEMA7A, TMEM179B, HNRNPD, DESI2,
CENPT, MAP6, CYP51A1, KRTAP10-5, NUP153, LRIG1, AFF2, RORA, RPS6, TCF15, UBE2M, MPP3, KCNK10, JPH1, CHCHD7, POTEI, ATP2B4, H2AX, COA8, KLF14, TRIM33, HNRNPA2B1, CAAP1, NUTF2, MMAB,
ZNF652, NR0B1, ANXA11, ZKSCAN2, CSRNP2, TPP2, PJVK, KRTAP10-1, KRTAP4-11, TMEM163, POLR3K, HS3ST5, HOXA13, NRAS, H2BC4, SLC12A2, KRTAP10-3, DNMT3A, PDF, H3C13, GAB2, MTA2, ADD2, TRMT112, RNF224,
ATP8B1, NOTCH2NLB, KRTAP4-2, CNBD2, CHURC1-FNTB, NPIPA3, SPNS1, ANGPTL2, ANPEP, IGSF9B, FAM25G, CH25H, DENND5B, ANKRD60, MRPS34, GPHRA, SLC9A7, ATP7B, EPPK1, TEAD4, RET, SCAF8, SGTB, USP35, MCC,
TUBB2A, AUH, ZNF804A, SLC25A1, ATP2B1, MED15, PRUNE2, SLC4A10, IRAK2, NAP1L5, KCNH4, ARHGAP9, CCDC166, FTCDNL1, PGAM4, HSPD1, PCDH10, THBD, TUBGCP5, TAF5L, SHISA8, OPLAH, OR13J1, ANKRD10, SEL1L3,
TLE3, LONP1, NKAIN2, REV3L, MCRIP2, METTL26, PPM1H, IRF2BP2, NOC4L, ZBTB11, NCAM2, HLCS, PRXL2B, BAIAP2, IPMK, ZBTB2, LNCOG, SPDYE14, CCNL2, CEP104, JUND, PPP1R35, PDZD2, MCFD2, EBF1,
MYCBP2, TCFL5, POTEC, LRRC58, EGR3, PKD1, ASPH, CDK4, EBPL, VGLL3, PCGF1, SLC25A5, CADM1, PYDC1, ECPAS, DPEP2, NDUFAB1, NUDT3, ATP13A1, TMEM47, MEGF10, ACE, FMNL3, GCSH, SEPTIN6,
DPYSL3, LRCH1, ARL17B, NEXMIF, H2AC4, CYP26B1, CBX3, WEE1, DTNBP1, MTAP, PPA1, RBM33, ELMO1, SH3BGRL, PRKRA, KRTAP4-12, KRTAP4-8, NCKAP1, HACD2, ITGB3BP, ZNF775, B4GALNT4, BAD, PEMT, OMP,
PGP, POPDC1, NPRL2, NLRP3, DHFR, SPOUT1, DDX28, BHLHE23, IER3IP1, SLC25A14, ANKRD44, CDC42BPB, RBM14-RBM4, STARD7, NADSYN1, SUMO2, DHCR7, NRARP, MIIP, RPN1, RO60, FZD8, B4GALT6, CHD6, GDNF,
ZNF23, MAP4K2, HMX3, PDZRN3, CREB3L2, KRTAP5-2, DGAT1, MDK, VAV2, ALX4, KY, PACS2, ELOF1, NDC1, CARD9, LRFN1, CADPS, KRTAP5-1, PROC, CCER2, PKP3, CTU2, CADPS2, RGS2, CAB39,
KRTAP2-3, SSH2, CENPV, MYH9, USP33, CDK10, TVP23C-CDRT4, KIAA2013, GPHA2, AGAP5, ALG11, CLPX, SNRPD2, UBAC1, SERPINA2, TMEM175, GAK, SLC8A3, NUDT16, FRRS1L, CT45A10, BCAT2, CT45A7, FAM240C, PSIP1,
GNAL, SEC14L2, ZNF566, PRICKLE1, KCND3, CYB5A, FAM133B, UBL4A, SYT7, CNOT6L, JAKMIP1, CPEB3, FUBP1, GIPC2, TMEM230, RASGRP2, VTN, BRSK2, B3GALT4, ASCL2, STK32B, SUMF1, CEP89, DGCR6L, NUFIP2,
PDCD6IP, CCDC194, AMPH, MAPDA, SMIM7, ARMC5, HDGFL3, SH3GLB2, AQP12B, CNOT7, TMEM245, FBXO32, XTBD1, PGGT1B, PRR3, HMX2, TRMT61B, ROBO3, MYO5A, TAF15, ADCY9, USP6NL, NSA2, PPP2R5A, LTK,
USP22, TMEM101, CAMK2G, SACS, MMP17, INPP5E, CETP, GLRX2, MACO1, FZR1, SLC25A51, PRRT3, TMEM80, SUPT16H, CHSY3, PTCRA, DOCK9, MSANTD2, CADM2, TMEM223, RNF103-CHMP3, MAPRE3, TNS1, SAMHD1, ANKRD13D,
SLCO4A1, GRB10, IRX3, FEM1C, ANK1, NOVA1, INSYN2A, ORMDL1, LHX4, RPL18A, PLAG1, ZDHHC21, SHISA6, CCDC126, DFFB, ZNF41, GABARAPL2, TBC1D5, BNC1, NPY, PRPSAP1, NTN4, TWIST1, EN1, INHBB,
PHAF1, DOP1B, SERPINE2, MRPL41, ASPNAT, SHE, TENT5A, HSPH1, H2AC11, PCSK7, CRTAC1, ANKRD28, NPHP4, PDE7A, NR2F6, IL13, SLC30A4, FGF11, TBC1D7, SMARCD2, RABIF, PPP4R1, LRRC8D, SCYGR5, MROH1,
NGB, MTRR, ZNF213, IZUMO4, MOB3A, MTMR12, UPF3A, TUBA1B, SLC2A13, CRYBG3, SEC63, ITGB2, TSPY8, TSPY4, TSPY9, HYCC1, POTEB, RPRM, FBXL20, MKRN1, PARP1, NUDT11, FAM111A, DHRS13, PROM1,
PHF23, GDPD5, MACROH2A1, CCDC85C, CHCHD6, UBE2O, ZBTB25, PCBP1, CAMK2N2, GDF9, ROGDI, CROT, TSTD1, SLC45A1, PNRC1, GP1BB, SDAD1, RMI1, RPL22, PTCD2, SLC22A16, GPR101, UBE2L6, CLU, ALYREF,
XRCC3, ZFYVE21, DDHD1, PPY, PIP4P1, NAPSA, TUT4, IRS2, KCNQ2, TMEM184A, TACR1, CCDC42, PRSS50, TET3, TNFRSF4, ZNF783, PDZD4, CCDC93, CCDC106, STK39, RARRES2, LHX6, MRPL30, KRTAP9-9, KRTAP9-4,
KMT5B, MAGOHB, CFAP298, CFAP298-TCP10L, POLK, RND2, TRIM7, CEBPA, FXR2, CHKB, SLC10A7, NXF1, BRD4, LINGO4, PPHLN1, YAF2, BRD1, LATS2, COL4A3, HIF1A, LINC02893, KRTAP5-7, GOLGA8A, CTNNAL1, CRH,
FAM219A, CEP126, CHKA, ACOT13, TDP2, HARS1, PTPN9, PLD6, CKAP5, SRP68, TMEM250, ADGRG4, CD163L1, SLC44A1, TNFSF4, AANAT, DRICH1, NDUFB10, NRGN, IL27RA, SLC8B1, CHURC1, NPTXR, TMX4, NTHL1,
POLL, TIRAP, PYGM, ZNF260, RBM48, GNG3, TJP1, ARIH2, RTP3, S100A9, PDHX, MIEF2, COL9A2, COASY, AKR1D1, AHNAK2, KRTAP9-6, DENND6A, SIX4, ANKRD63, EIF2AK1, FGFR1, PLEC, ZNF799, LRP5,
MEI1, F8, PHYHIPL, HHEX, TUSC1, PLIN4, SACK1H, KCNN4, ROPN1L, VPS37A, SPSB3, FIGLA, DSTYK, AGBL1, SLC25A2, AK1, ADCY8, MAPK3, FYCO1, SCYGR6, SBSN, PRKAA1, RIMBP2, SOS1, RAB11FIP1,
PLXNB2, TRIM67, RAB6A, CTBP1, CRMP1, ZBED5, SLC15A1, RNF166, APOBEC3H, SLC35H1, TMEM52, DDOST, WNT1, SLC25A15, NADK2, TMEM132B, MFSD6, NPPA, CENATAC, B4GAT1, PLAGL1, NHLRC1, OR10Q1, PNPLA4, MYO10,
ARV1, FYTTD1, MTSS1, DPYSL5, TSSK1B, RNF121, OXCT1, KANSL1, ACTL7B, ZZZ3, DUSP13B, SP2, CSTB, CZIB, REPS1, ZDHHC20, SEPHS2, PCDH9, NKIRAS1, ZNF443, REEP5, RPL35, ZP4, SLC39A11, SAYSD1,
GTPBP3, ANO8, PPAN-P2RY11, RRAD, ANAPC4, FAM47E-STBD1, TNFRSF6B, SFTPA2, HHATL, ZNF442, PHYHIP, SLC35A4, TXN2, BECN1, SUSD3, IGSF3, RBBP8NL, PURG, WRN, RBMY1J, IRX4, NDRG2, ING3, TSG101, FSTL1,
WDR6, PADI2, TMCO4, BCL2L10, MCM7, MMGT1, SMIM17, ZNF181, PLPPR3, DTNB, TNFRSF10D, EME2, MLXIPL, ATP2B3, PHKB, PLXNB3, RNF223, ACSF2, CTSH, LMTK1, NKPD1, PAEP, TBXT, NOA1, DMPK,
SLC38A2, DCAF12L1, RPL8, SLC1A7, XRCC4, DCAF12L2, APBB1, TTI2, SCN4B, MAP3K8, KCTD21, DCDC2C, NALF1, SEL1L2, ZBTB7C, XKR4, MAP3K1, NAAA, TEC, FRMPD3, UBE2N, MYO6, SIRT3, LRRC26, NRG2,
FBXO43, RFPL2, PPP1R2C, F8A3, ATP5F1D, ETHE1, FLOT1, KLHL11, LUZP1, LRRC41, STRBP, LAMP1, CDCA7L, ENO4, RAP1GDS1, DNAAF3, EOMES, CTAG2, OGFRL1, USP14, MMACHC, CBX8, EPHA2, PPIL3, WDR70,
MPC1, ADIG, MAP4, ABCD2, LRRC14B, AKIRIN2, C8G, FBXW5, TUBB, IGFBP7, TACSTD2, SELENON, EPB41L4A, GPR75-ASB3, GPR75, NBPF11, ATP8A2, GFM2, SPATA25, EIF1, ARC, TRNP1, SECISBP2, ZNF808, FGF9,
CHMP2A, ZBTB24, EIF4E2, HUS1B, MAGED4, EXOSC6, PRRC2B, SEPTIN11, NUAK2, TAAR5, MYOZ2, PPP1R12C, SLC1A1, UBE2I, EIF4EBP3, ARMCX5, NAP1L2, RIPK3, LCMT2, SHCBP1L, SDK1, KLHL18, CASC3, URB2, BLCAP,
ELMO3, MUC5B, RASD1, COX19, KRTAP6-2, ANKRD33, TBC1D4, SFRP5, GOT2, SYT2, CRACD, AHI1, CENPE, FGD4, SFRP1, UFSP1, GFRA2, SPMIP10, HMCN1, POLE2, DDX51, LIPT2, POLD3, AKAP17A, REDIC1,
LRRC3, VPS13C, ZMAT5, CNTN1, RASL11A, RPL32, CDA, YBX2, ILDR1, E2F2, SPATA2, ALK, CCDC102A, BTBD1, PIP4P2, SLC25A16, COBL, ST8SIA2, COXFA4, RSBN1, MYOD1, PACC1, RC3H1, REEP4, ZBTB21,
KCNMA1, NUP54, FAM111B, RSPH3, DPF1, DENND4B, IL17C, NAA50, ATP6V1A, CBLN1, CELSR3, LRRC37A3, GAS7, PITPNA, AKAP7, SERPINB9, IDH3G, HERC3, TSPAN7, SMIM13, DYRK3, TMEFF2, RBPMS2, PIP5K1C, PPP1R14A,
WIZ, ATAD3A, ARHGAP35, KATNAL2, ZNF736, ZCCHC17, SNRNP40, GMPPB, EXOSC1, WNT9A, ZDHHC16, ZNF395, BAG4, LSM1, QDPR, GSK3A, NR1H2, CYB561A3, IFNLR1, TPSG1, RUMY1, SMARCC1, PNCK, THSD7A, ADAM10,
SLC35F1, GOLGA8M, SIGMAR1, LBX2, RASAL2, HCN1, TSPAN31, ANXA2R, ADAMTS5, KRTAP4-9, UXS1, FOXRED2, LRMDA, ABHD18, SCFD2, TMEM41B, AMFR, FBXO2, DCXR, NDRG3, TENT4A, SAMD12, PELP1, SCAF11, TMEM11,
SETX, KDM4D, CWC15, MAP2K6, FBN1, STAM, ZKSCAN5, HIRIP3, DYNC1LI1, ILDR2, MAEL, HNRNPA0, FAM246A, UBE2Q2, ONECUT1, PHKA2, FAM222A, GTPBP6, USP28, HBP1, HTR7, SH3RF3, THAP1, SHOX, POTEG,
GAS1, RPS2, STT3B, TMEM38A, FUCA2, GPR26, MRPS16, FBP1, RASEF, ENTREP2, USP9X, CCDC112, MTUS1, MED9, TRIM52, TMEM9B, RBFOX3, ATG4B, ARHGEF37, VRK3, TMEM121B, MRGPRD, NIPBL, ENHO, C1QL2,
ANO10, USP32, FAM117A, PYGL, SCYL3, TBX4, ADAR, FAM193A, TBC1D10B, MYL11, SQSTM1, KLF2, ACOD1, CDK11B, SLC27A6, NR4A2, CCDC177, GTF2A1, MIMS1, RNMT, HTR1A, KBTBD7, ADAM11, GINS1, HCFC1,
SLC29A3, KIF21A, CYB561D2, STRN3, SNURF, TAL1, SGSM2, TMEM116, WDR33, EIF3M, LEPROTL1, CDC45, GJA3, ABL2, ERAP1, EPHB2, ZZEF1, ZNF497, PXMP2, TAF7, CIMAP3, CORO1B, DOK7, CYB5D2, HSF5,
WFIKKN1, GPATCH2L, PLIN3, LRRTM1, ODR4, PGAM5, ZCCHC24, KRTAP9-2, CDNF, CHORDC1, TACO1, CSKMT, DPM1, OTOF, PAN3, TLR5, LRCH2, DNAJC25-GNG10, SLC7A6OS, PRMT7, SPOCK2, PPP1R14B, XRN2, LGALS12, RHBDL1,
IMMT, ZNF280D, SCYGR7, AARS2, CCDC71L, RABL2B, SORT1, CLPTM1L, OSBP, CNIH3, MXD3, C2CD4B, SPON2, TMCC3, ENKD1, VAMP1, MYL6, SLC22A23, TMTC4, FGF22, DOCK11, PIPOX, KMT2E, SIM2, TSPY2,
BCL6B, SYT3, COG5, NPTN, MAP1LC3B, RIPOR3, RNF19B, UHRF2, UBR4, ZNF77, CARD16, CDK5, PMPCA, ENTR1, STMP1, PYGB, TM9SF3, EIF2S2, PWWP2A, ATP5PD, ZFTA, ZNF562, RAPGEF5, STK24, CPZ,
KLF3, CT47A1, ZXDC, MAPK9, TYW5, ZFP36L2, SEMA3G, TTBK1, SMIM10L2B, ZNF281, ZIC2, STAT3, LRIF1, S1PR3, CTAG1B, LRP2, TARBP1, FCHO2, MAGEF1, EMD, AGRN, GBX1, BCLAF3, HS3ST6, DPYSL2,
PNMA2, CAPN9, SPATA32, TENM1, MED12, PTH2, PTGES, RNF212, RIOX1, BIN3, KRTAP9-8, CACTIN, WWC2, PTPN3, PALM2AKAP2, ZFP90, TUBGCP3, FAAP24, EEIG2, PKN1, JMJD8, NLGN4X, CCL2, ZNF441, SV2C,
PACS1, RSBN1L, TMSB15C, DHX33, E2F5, BCKDHA, PHTF2, DRAP1, TREX1, TEX9, CATSPERT, CFAP90, LAD1, POMK, PSPC1, R3HDM1, GALNT18, SRPK1, JMY, MSH6, MBD4, SLC25A44, TEAD1, RNF44, ERCC3,
KANSL2, NDUFA2, NUDCD3, FGD3, TRADD, ADCYAP1R1, FAM50A, ENO1, SGPP1, NPDC1, RHOD, SYNGR3, NT5DC1, MBLAC2, GTSE1, ADARB2, HCFC1R1, ATP6V1G1, EGFL7, ANAPC10, INS-IGF2, INS, TARP, RPP40, METTL21A,
PPP2R3B, LGALS16, NBPF8, KRTAP9-1, GFOD1, ZFAND5, HCAR1, CHPF, RPP25, MAN1B1, RNF103, PRKAG2, GALT, CIAO3, ITSN2, TFCP2L1, MSI1, MTFMT, RUMY4, LONRF2, AP3B2, CASKIN1, SH2D3C, LTBP3, ATAD2B,
ZNF823, ANKRD26, DMRTA2, VASN, NAA10, SLC30A1, SLC20A1, PARP3, CNKSR3, TRIM4, GRID1, DHRS12, HNRNPC, RBM20, EVX1, CCT4, COMMD1, GSPT2, NCBP2L, DKK3, TPT1, VTI1B, ZP3, KIF17, CTPS1,
MANSC4, CYFIP2, MAP2K3, TMEM170A, SULT1A4, RGPD1, IFNGR1, VWF, GPAT2, ZNF345, PPP1R15B, PIDD1, ZNF628, UBFD1, EARS2, RASGRF1, SPHK2, RPL18, SFRP2, PANK1, RARRES1, BAG5, KAT2A, GAS2L2, IGFALS,
PDGFRL, AOC1, CD19, SYT6, MDGA2, VAMP8, GGCX, MTMR9, ANKMY2, MAMDC4, CXADR, IQSEC1, FAM162B, TAF1C, B4GALT5, SLC46A3, GK5, PKDREJ, COPS7B, KLHL13, GPR108, CFB, NBPF15, ZNF695, PAF1,
FNIP2, PDE8B, GADL1, SCAF1, LAMTOR1, TOMT, PKN2, TBC1D9B, MIA3, ACBD5, ATOH1, AVPI1, BTBD17, SHARPIN, WDR97, MALT1, ACKR2, HIGD1A, PLA2G6, ADM2, CPT2, TESC, ZNF45, FAM171A1, ATP5MC3,
HAUS2, LRRC57, LHX3, GPR135, PICK1, SOX9, PSMD5, FBXO33, DCP1B, PEX6, EGLN1, SMYD3, HYAL3, MYO5B, NAA80, FBXL3, RRP1B, FAM174C, RTN4, IFNL4, SBK1, PTPN7, PRKAA2, PLPP3, UNC5C,
ATP8B4, SNAPC3, ITGB8, FAR1, IGFBPL1, P2RX5, VAT1, ANKRD31, SLC26A8, PDCD6, TAMALIN, KCNH1, SLC22A2, MED10, ZNF718, H2BK1, DNMBP, PITPNB, EPX, IQGAP1, FRAT2, IL33R, FAM174B, GRIP2, IL18R1,
SNX5, AKNAD1, CLCC1, IFNW1, PSMB3, PCGF2, TP53, PARP6, RAC2, EBF4, FLT3, EPOP, CMTM4, SPNS2, SCAMP5, INO80, RAP1GAP, TOP2B, NSMF, HCN4, APBA1, TTLL11, TXNDC11, LMO1, SLC35E2B,
DZIP1L, TANGO2, ARVCF, TNFRSF9, CDH22, INPP5A, ZNF250, MARK2, SULT4A1, HOXC4, CACNA2D2, ZNF318, GANAB, ERP29, HELZ2, TWF2, SLC27A5, CD1D, SNRPF, VDAC3, COX6C, LGI2, TSLIG3C, PKM, DCTPP1,
ADGRE5, HMMR, NUDCD2, GRB2, FAAP20, PNMA1, U2SURP, QRICH1, LARS2, ZDHHC7, ORC3, TMDD1, SMAD7, NUP85, RRBP1, NBPF14, NTAN1, PMEPA1, ARMC12, ITPR2, CNNM2, KLHL35, PIGK, WBP4, PGBD5,
BCL7B, PHF13, GNS, TBC1D30, PHIP, COL13A1, BRCC3, CMC4, TRIL, CHAMP1, PRH1, TAS2R14, NECTIN4, ASNS, SVEP1, TADA2B, CD59, SYNRG, CIMIP2C, PPP6R2, SYNC, ELL2, ID3, P4HA3, ZNF526,
RNF39, CDC27, DUOXA1, USP17L3, USP17L2, USP17L7, USP17L8, GPC4, SLC4A11, PRRT1B, RALA, CALML5, SLC24A4, FAM9A, DHDDS, PELI1, CD164, PIM3, ATG4C, ECE1, SEC31A, NYAP1, GET4, PIK3C2B, PCCA,
DICER1, ZFP28, ANO6, TRIM49D2, FOXN3, PGLYRP1, MUC3B, HSF1, SGPP2, XPNPEP1, BOP1, MAB21L4, UBA2, ICAM1, VPS72, NEMP1, GJB3, SLC12A6, CD7, LILRA1, SCYGR1, SH2D1B, CRX, MUC6, KRTAP19-2,
PPT1, DHRS2, OR4F17, GPR139, HM13, TANK, SPATA31A5, IL9R, SLC22A12, PLCB2, SCAMP4, TMLHE, TYROBP, POU2AF3, TPRX1, C1QTNF12, THAP9, OR10J1, NPLOC4, PBX4, NEK10, AP1B1, SORCS1, XKR8, ENTHD1,
KRT80, PHF24, BEX2, ARPIN-AP3S2, FUT7, ZNF34, SRCAP, GPS1, PYCR1, LDB3, RTN3, CST7, CCDC141, CEMP1, LRRC8B, SPG7, BOLA2B, SDF4, DTD1, PLA2G12B, IL11, POLR2L, RAPGEF1, FADD, CFAP97,
VPS35, ORC6, TRPV3, SLC30A3, TRIM27, PAX6, TNS1-AS1, TNS3, ST18, CALM2, CANX, COMMD3-BMI1, LOXL3, CLTB, PIP5KL1, TTC13, ARPC5L, TDRD15, STRN, ZNF44, CSF1R, CLDN5, MYPOP, RNF122, PCDH17,
CCDC142, MS4A15, PIP4K2C, DTX2, CA14, POLR2E, LRRC3B, XNDC1N, SRMS, ADAM23, PCDHB16, TRAM1L1, IL21R, EFNA1, FCRLB, ANXA9, IMPA1, IPO4, CLCNKA, DDN, POM121C, CROCC2, GEMIN5, CNTN5, HAX1,
VSTM2L, CYTH1, CHSY1, HESX1, APPL1, OTUD1, NT5DC4, NPIPB15, SRPX, H2BC12L, RGPD3, TUBA3E, COQ6, KLK4, TOR4A, ZNF557, MBD3L3, ANKRD29, ADIRF, ATP1A2, OR2G2, ENPP7, OTULIN, APBB3, IGFBP5,
ZWILCH, NIPSNAP1, BLTP3B, SNN, ETFBKMT, AGAP1, LCE5A, CFAP141, TNXB, KIF25, KCNA7, NXNL1, DEPTOR, KCTD19, DACT3, FNDC5, ATOH8, IL3, GID4, ATPAF2, CLSTN1, BCAP31, DUSP2, PGM1, CPOX,
NPBWR2, KRT16, TNFRSF14, WDR45, UNC45B, GJC2, MTIF3, HOXD11, TRIM11, NAALADL1, XAB2, PRKCE, TNFRSF10B, NKD1, NDUFS7, GALR3, CLDN6, RAB8A, H2BC5, MESP1, PPM1F, HOXD10, BRF1, SPIRE1, PEX11B,
RASA4, AP5B1, LAGE3, EPS15, RASA4B, PEAR1, PPA2, SHROOM1, CCDC57, NMT2, MFGE8, SLC29A2, MGLL, TPST2, IL12A, INPP5B, HRAS, RPL7A, METTL24, MED22, KLHL2, CEP95, CYBC1, MAPK8IP2, JKAMP,
ALOX12, L3HYPDH, TPPP3, PCNX4, LIMD1, CD47, PTDSS1, ESPN, RHCE, EXD2, IFFO2, ABCD1, PNKD, CAPRIN2, ABLIM1, DLGAP4, GNL3L, LEPROT, HSD17B4, EHMT1, LRRC10B, PPP2R5E, RGPD2, CYP2F1, RPL21,
COL23A1, COL12A1, ZNF440, CRK, SLC25A41, PPP2R2C, SLC60A1, FBXO42, SZRD1, POLR2J3, CRYBA4, CD244, PRMT5, PTPN21, MFSD6L, ANAPC7, ARPP19, UBE2J2, DYNLL1, GTF2H1, HPS5, RBMY1B, RBMY1D, ULK4, CDH19,
MYCBPAP, CHST9, GLP2R, GSG1L2, PSMA2, MRPL32, ZNF653, ZSCAN21, TBC1D3G, DUT-AS1, CCL1, SLC48A1, PNMA8B, GATA1, CCDC154, PIP4K2A, POLR2B, CD38, ZNF593OS, TSNARE1, TFCP2, LRRC14, RECQL4, LPAR5, CANT1,
GRK1, ZBED1, DHRSX, LY75-CD302, CD99, TBC1D3I, FA2H, MAPRE1, KLK5, TMEM167A, SDF2L1, SLC25A47, ABCC8, HARBI1, SCRIB, MED13L, PPP2R5C, SYP, ADAM17, ENPP4, MOCS3, SF3A3, ATG2A, PPP2R5B, FBXL14,
GAL3ST4, PLEKHG4B, AP1S3, FKBP8, DNAJB4, BEX5, KCNN2, TMEM131L, PXDC1, CTSD, COX14, PARP12, ARHGEF17, ERVMER34-1, MYOCD, ITM2A, ZNF879, ZNF280C, C5, ABCA1, YBX1, ARPC5, NCS1, DCHS1, GOLT1A,
SCLY, CNRIP1, CENPU, ERG28, HSPA9, H1-1, NKAP, KIRREL2, PKNOX1, UGP2, GAS6, HSPA12A, SETD5, CERS6, CRHR1, GLRX, MICAL3, POLGARF, TTC22, MARCHF5, TNFRSF25, TCIRG1, HHIPL1, LFNG, AKAP10,
SETBP1, AIFM1, SPATA4, ZDHHC15, LAMP3, CEP57, ZNF37A, PRMT3, PRDM6, ST6GALNAC2, FAAP100, TIMM23, TIMM23B, TBCC, PXDN, DCAF8L1, MAN2B2, HSD17B10, PKNOX2, USH1G, PCDHGA8, USP25, PDGFD, SCG3, THOC6,
GATAD1, VWA7, UBE2L3, FBXL22, DNAJB1, CNNM1, HGFAC, PIK3R3, PRPH2, DUOX2, PAQR6, KCNT1, ATP5PO, CDH2, NHS, ARHGEF16, CILP, LMBRD1, SLC7A4, BTRC, MRPL17, MRPL11, TRPC4AP, AK5, MYL6B,
SLC25A3, SACK1C, SUPT20HL2, CHCHD10, MMP11, LDOC1, INTS1, LSAMP, NSD2, POU6F1, ODF2L, HSPG2, CNTN2, AURKAIP1, PCDH8, SAV1, PROCR, HCAR2, SIX6, APOBEC3G, TUBE1, TSR1, ANXA4, SLC25A37, OPN1SW,
SUV39H2, PCSK4, CUEDC1, LZTR1, KCNH8, ELAC2, THRB, FOXO6, SUGP2, BHMT2, RPL19, TRIM37, DELE1, JOSD1, ZNF584, RNASEH2C, SPTB, USF3, KIF9, SSBP2, CIMIP3, CYB5B, NBPF20, BTBD9, PTPN11,
TIGD5, MANBAL, PRAP1, CCNJL, TIGD1, SRD5A2, TIE1, GAGE12B, RTBDN, ZNF286A, ZNF343, TUBB4A, HCAR3, NAT16, UQCR10, NOL10, FRMD4B, DLEC1, NR1H3, CGNL1, PNPLA5, FREY1, IGFBP3, FZD2, RBSN,
GYG1, NOB1, NT5C2, UBE2R2, MAGEB6B, OIP5, ACTN3, ZDHHC24, ECH1, KANK4, NMNAT2, SLC5A10, LAMC1, HAP1, WDR12, MAP3K15, BOLA3, BTF3L4, ITGB1BP1, CPSF3, SLC26A5, ZBTB14, ANKRD27, RPS6KA1, LIF,
FANCA, KLF4, SMAD2, POU3F1, AGPAT5, GDF7, MTERF4, C1QL4, TRIR, GEN1, PRSS12, LPAR1, MYB, ADCY2, MAML3, TMEM138, GRIK5, MNX1, HECTD4, NEMP2, DHTKD1, RXRB, GLCE, RANBP6, KIAA0040,
RETREG1, UGGT1, SHTN1, BAZ1A, PPP5C, TENT5C, PHC2, ISM2, SCML2, LHFPL3, UTP18, CLCF1, USF2, GMPS, CCND2, UBE2J1, BLOC1S6, ZNF618, HOXA11, HSF2, PAIP2B, PARD6B, NAP1L3, FAM53A, ADI1,
FAM133A, ACVR1B, SNX6, TOMM40, SLC35B2, SHISA2, MTFR1, ARRDC4, ERN1, SDR16C5, PTBP2, PAWR, NCR3LG1, STAT5B, TMSB4Y, PSMB2, USHBP1, CTNND2, FAM89A, DNASE1L2, TSPYL5, ZC3H13, TCEA2, ATP8A1, SOX18,
UBAP2, BARHL1, TCERG1L, PPP4R3A, TSPAN14, CSNK1A1, ANKRD34B, RHOF, RBM15, TMEM97, FAM220A, KIF13B, CIMAP1B, SMIM10L3, AIDA, C1QL3, CLIC3, SEMA5B, CTXND1, REEP2, ATF6, SELPLG, ZFPM1, ABLIM2, EPHA6,
WDFY1, LNX1, ABHD12, COX8A, WDSUB1, CYRIA, THAP12, CFAP418, GVQW3, RPL7, TMX2, ARID3B, ZMAT1, RAB11FIP3, H2BC15, CALR, PPP2R2A, UFD1, PLD5, PSMD13, ZNF592, GNPAT, E2F1, KCNC4, CHEK2,
FSAF1, CNOT4, KCTD8, SLC22A4, TNFSF9, ELAVL1, NCOA2, NCAPH2, ALDH2, LONRF1, SBNO2, CSK, DNMT1, CRELD1, HIPK4, ADAT2, COX11, PEX3, STXBP4, S1PR2, RTN1, TDRD10, IRS1, HEATR1, SPIN4,
OR1F1, PDS5A, MSMP, CCDC92, SERBP1, PWP2, SLC27A4, AGMAT, NAA30, SLC39A7, C1QL1, HECTD1, AMER2, TMEM89, NPIPA6, USP36, TECPR2, OTUD7A, CAVIN1, BCL2L1, EREG, RNF17, EFTUD2, TMEM158, NXN,
RBBP4, SMKR1, PPP2R3C, TNFRSF10A, PRPS1L1, NSMCE4A, CLIP1, RRM2, CEBPD, TBX21, CASZ1, PITX1, GPLD1, TMEM26, CARMIL3, RBP7, PDZD7, PSMD14, CYP27C1, SEC22C, SETD1B, DUS1L, RDH11, SEZ6, JAG1,
MEX3B, ARL8A, GATA5, ZNF649, EHD4, MYORG, PARD3, ANKRD36, GOLIM4, CACNB1, LSM14B, GLT8D1, CHIC2, HS6ST1, ANKMY1, MBOAT7, ACVR2A, TSEN34, SEC16A, MAFB, MAP2K1, VAMP3, CCT8, BTAF1, MED26,
EFNB3, BUD13, SRXN1, NEURL4, TUG1, MORC2, PRRT2, FOXJ1, PPP1R1A, GRHL2, DCAF1, TMEM255A, GRK6, LACTB, STX5, TEX54, GALC, DPYSL4, CT47B1, ECHDC1, SRSF1, BEND4, DIPK2A, SLC22A31, RHBG,
LRCH4, DUS4L-BCAP29, PPP1R3F, ZFYVE27, NUDT18, ZFAT, EPN1, SAC3D1, CBLN4, MCUR1, ACAP3, PLEKHH1, MIXL1, TMEM229B, KCTD15, FOXO1, PDSS2, TTBK2, LIMS2, POU3F3, HROB, LPAR4, ENTPD5, BBOF1, ZNF219,
QSOX2, DTWD2, SMCO4, BACH2, INO80D, ADGRG2, PRAG1, DHX15, GNA13, KPNA6, SNX10, RCN1, FAM81A, NPHP3, P2RY6, RPSA, MIPEP, TMEM106C, CLDN11, LINGO1, CRYBG1, CDIN1, TUBB4B, L1CAM, SLC35D3,
LENG9, SLC4A7, KIAA1549, HNRNPLL, CDKN2A, CCNL1, THEM6, SPAG9, PLXNA3, PARP10, SERF2, TMEM253, FCRL6, HERC2, PHGDH, ATIC, ARL6IP6, PRPF40A, ZNF697, PLEKHA4, ATOH7, MAP7D1, H2BC1, METAP1, PTPRS,
GNB1L, RTL10, ZNF892, AMACR, STARD9, TINAGL1, PTPMT1, ENOX1, ZC3HAV1L, RSPH6A, EMILIN2, COL24A1, CARNMT1, HERC1, TPM1, LRRC75A, ADAMTSL4-AS2, PTPN22, CHAD, KIAA0825, FXYD7, TPR, RHOQ, ADAM9, TM2D2,
IL1RAP, TMEM216, NXPH2, UCMA, LSM4, RGS16, BRD7, PRSS22, KIAA0930, GPR3, GAREM1, P3H1, MARCHF3, TOMM34, SLC35B4, MKRN3, DOHH, CDX2, MSH2, GPR42, SERPINB5, KIF3C, TIMM21, SMAP1, OTUD3,
SUPT5H, ANKRD9, DMAP1, RTCB, RPS16, CALM1, AP2A2, DMGDH, PTPDC1, BTNL2, TMEM244, SNX21, EXOC3L4, TAF1A, TNNC2, PAGE2B, UNC5B, TMC6, SERP2, CYS1, EXOC6B, EFNA3, DHX58, DRC5, HOXD1,
LATS1, UBA1, KDM7A, ZNF135, LRRC43, XPO1, LPAR2, PLEKHD1, VIRMA, CLASP2, TNFRSF17, SHPRH, TAPBP, TMEM186, RCC1L, MBOAT2, PRRC1, MT2A, DGKE, PURA, SYBU, TMEM14B, CEL, SPMIP5, KIAA1328,
TPGS2, SNAI1, IMPA2, RAPGEF2, PTPN13, MARCKS, PRDM1, ADGRE1, DRC11L, HAGH, LCA5L, ATRNL1, LCN8, AKR1C1, HABP4, SLC25A36, NDUFB11, LNPEP, KIF14, TRAP1, MPEG1, AVPR1A, PABIR1, HBQ1, COMMD9
